Organism: Homo sapiens
Source: Harmonizome dataset GeneRIF Biological Term Annotations
Set type: biological term
Association: gene-biological term associations from literature-supported statements describing functions of genes
Measurement: association by literature curation

Genes (13):
- SLC1A2 (solute carrier family 1 member 2)
- CD14 (CD14 molecule)
- FUS (FUS DNA/RNA binding protein)
- SOCS1 (suppressor of cytokine signaling 1)
- TLR4 (toll like receptor 4)
- SOD1 (superoxide dismutase 1)
- CLEC16A (C-type lectin domain containing 16A)
- TARDBP (TAR DNA binding protein)
- DEXI (Dexi homolog)
- HDAC6 (histone deacetylase 6)
- FOSL2 (FOS like 2, AP-1 transcription factor subunit)
- CX3CR1 (C-X3-C motif chemokine receptor 1)
- IL7R (interleukin 7 receptor)

Gene set: sclerosisassociated
